Disease: testicular anomalies with or without congenital heart disease
Species: Homo sapiens
Database: GenCC gene-disease validity submissions
Identifier: MONDO:0014239

Genes (1):
- GATA4 (GATA binding protein 4): definitive (autosomal dominant, Ambry Genetics); moderate (autosomal dominant, PanelApp Australia) PMID:12845333 PMID:15689439
